Organism: Homo sapiens
Source: Harmonizome dataset GWASdb SNP-Disease Associations
Set type: disease
Association: gene-disease associations by manual GWAS curation
Measurement: genetic association by data aggregation from genome-wide association and other genetic association studies

Genes (756):
CRHR1, SNCA, LRRK2, SPPL2C, NSF, EEF1DP3, MAPT, KANSL1, MAPT-AS1, HIP1R, PM20D1, WNT3, SPPL3, CCDC62, PLEKHM1, SLC41A1, STH, DGKQ, TMEM175, NUCKS1, SLC2A13, TPTE2, HLA-DRA, RIT2, CTIF,
MCCC1, FAM47E, BST1, STK39, CDH8, GAK, ADAMTSL1, ITGA8, CTNNA3, SLC45A3, RREB1, CPNE3, PXDNL, RIMS2, GRIN2A, PIP4P2, DNAJC1, SREBF1, KCNU1, CYP17A1-AS1, MTUS1, WWP1, MMRN1, LOC440040, TMC3,
LOC100287944, CCDC82, TYW1B, UNC13C, BORCS7-ASMT, PRKG1, EPB41L4B, PRSS53, LAMP3, AXIN1, SAXO1, SH3GL2, COL13A1, ADAM12, IL33, DSCAM, RAI1, CNNM2, MIR99AHG, SIRPG, NDUFAF2, ARHGAP44, SLX9, ZNF618, CNKSR3,
PAK1, MDGA2, BORCS7, PTK2, GLIS3, ARL15, TECRL, ABCG1, DAB2, KBTBD11, PDE8B, GRAMD2B, DCUN1D1, CNTN1, CCSER1, CSMD1, NR3C1, STAP1, LOC285423, PRELID3B, ZNF385B, OTOG, NMT2, MGAT4C, MARCHF1,
UNC13B, SAR1A, DPYSL3, IGSF5, MICAL2, DCDC2C, ITGAL, USP36, CHN2, GPM6B, PRF1, BTNL2, DSG3, ULK2, HCN1, CLRN3, COX7B2, FRAS1, SPSB1, C9, LOC339622, PPM1L, CAST, SNX10, PRDM15,
NBEA, CTXN3, ODAPH, FLJ45872, TOM1L2, ASTN2, TIAL1, COLGALT2, MYO3A, ERC2, LRP1B, EIF4EBP2, HAAO, RBMS3, DLG2, CASC15, HLA-DRB1, LRRC61, SEMA5A, EHMT2, ETV6, SCN2A, ATF6, LOC339685, FOXK2,
CENPC, TNPO2, ABCC9, RNF114, CTC1, AAK1, CCDC158, DRG2, TCF12, MEGF10, PRRG4, ADAMTS14, CRACR2A, DNM1, MBP, ZNF615, F13A1, CDH11, BTK, SPOCK1, TRPM3, AGAP1, MECOM, KREMEN1, CSTL1,
TTLL5, ZFP41, ABCA13, TRDN, REC114, CUL2, MED12L, TBC1D1, NTNG1, KLHL7, TGM7, PHACTR2, MYO1E, CDH6, SEMA6D, TFB1M, RNF145, LOC145783, OR2L13, CREM, TENM4, CADPS2, POLQ, NCAM2, CDH23,
ATXN7L1, KIF18B, KIFBP, CMIP, PAG1, PRTFDC1, KLHL7-DT, ERMP1, COL4A1, TSBP1, INS-IGF2, SUSD3, RBFOX1, IL5RA, PRDM2, NEGR1, GPNMB, SCARB2, TSPAN11, LMBR1, LYN, FAM194C, XIRP2, PRKCE, WDHD1,
MAMLD1, UHRF2, MYO15A, BMPER, ZNF423, KDM2B, KCNH1, GPR156, ACTG1, MGAT5, TRAPPC9, CYB5R5, ITSN2, CFAP95, SGCZ, NAV2, PRH1-PRR4, ACTR3B, CD200, ROBO2, COL2A1, CCNYL2, LOC100129620, MYOF, GID4,
ARHGAP24, SLC17A6, PLCB4, FBLN1, ITGA6, SUN3, PTPRR, LRRC7, CNTLN, LARP1B, SCNN1A, PLXNC1, HUNK, ATP2B4, PARD3, SLCO3A1, CNTNAP5, SPPL2B, WWOX, PTPRT, SAMD4A, VIT, PLCG2, MVB12B, PPP1R12B,
CCNY, ADCK1, ATP8A2, SORCS3, SETD1A, TRIM2, TNFRSF10A, GALNT3, ELAVL2, SYT17, PSORS1C1, BANK1, DNAH11, EIF4A3, SENP7, WDR31, PARP8, PLA2G6, ANK2, CEMIP2, CAMK1D, TP53BP1, CNTNAP2, FHIT, CALN1,
LOC146513, GAS2, SLC24A2, DLGAP1, GSG1L, GALNTL6, ADAMTS6, FOXN3, ARAF, RBFOX3, LAMP1, TRIO, PRKAA1, LTBP1, MAP3K20, TMPRSS6, JARID2, TBPL2, LDLRAD4, CDH13, MTERF3, RAI14, TRIML2, FRMD5, FTCDNL1,
SLIRP, TENM1, SCAMP5, HS3ST3B1, GNA12, WNT2B, ACTN4, NELL1, VPS8, GPR68, EYS, SH3RF1, IMPG2, GABRG3, RETREG3, HLCS, FAM167A, NPAS3, CCDC85A, IL36R, SLC25A48, RAB29, GMPS, PCSK5, LOC100507175,
RIC1, HNF4A, SPATA2, NFIA, HMCES, IFRD1, MAPRE2, BAG6, PPIP5K1, ABHD16A, ATP8A1, MACC1, MACROD2, GRM8, GABBR2, ZC3H3, FAM171A2, PCGF3, UBASH3B, GCH1, VWA5A, TRIM15, PTPRD, OTUB2, KMT5C,
GBP6, FGD6, DIPK1A, ANKRD26, IRAG2, FRMD4A, IKBKE, CDKL5, CPNE4, GLRX, LEKR1, OGT, RUFY3, EYA2, GSDME, THRB, ZNF792, PRRC2A, POU6F2, NCSTN, CACNA1A, AKAP13, ZFHX3, PDSS2, TACC2,
TMEM108, SLC35E3, NEDD4, SLC24A3, TNPO3, CDC37, ZNF141, MBD5, TBX1, TRIQK, USP9X, CECR2, MYO3B, IGF2, MAPK8IP3, LOC253573, CRMP1, LGMN, FGF12, NTF3, DRC3, HUS1, RNF150, CAPRIN2, DCP1B,
CAMTA1, MAPDA, TMEM255A, ZC3HAV1, GALNT18, PDIA3, APBB2, SMAD5, ZSCAN29, PASD1, IL1RAPL1, MFAP1, MRAS, NAALAD2, LOC284395, ZHX2, RAB3C, ABRAXAS2, LRRC4C, PRKN, MRPS10, PUS10, ERG, PARL, TNMD,
LINC00320, CPEB1, GRM7, RPTOR, RBP3, PDXK, OR9G4, NF1, TACR1, MKS1, EWSR1, MED13, ARHGAP10, PKD1L2, CRAMP1, OSBP2, CMTM8, NME9, CACNA1C, GCNT2, PHACTR1, KCNN3, NRXN1, DMD, TULP3,
GPC6, CD1E, CARD6, SLC38A1, LOC284865, ZFR2, ERBB4, DEFB125, TENM2, CEMIP, ASNS, SSBP3, RAB11FIP4, TRPS1, HOMER1, NLRP11, USP10, EFNA5, MIB1, FYN, CTNS, C21orf91, ARK2N, MTARC1, BEST3,
PLA2G1B, RB1CC1, HHIPL1, SLC9A8, CLNK, SLC16A12, ACVR2A, TRHDE, SH3KBP1, IL1B, PAX5, EFL1, AGBL1, DNER, GNG7, CLRN1-AS1, GUCY1A2, MAML2, MAP4, UST, CNGB1, DDX24, DLEU7, KCNIP1, PARP15,
FSTL5, REPS1, ANKFY1, TMEM35A, GPC3, NR1H4, SPTBN1, PIGG, RAB31, RAMP3, KIF6, FH, SMOC1, STARD13, TMEM185A, NSUN3, JPT2, STK32B, KIF26A, MCF2L2, ABCA3, MLLT1, FGD4, OPRM1, LONP2,
TMEM163, RBMS1, RAB37, FGF13, NAPB, ANKS1A, IGHMBP2, LOC150935, BRSK1, PDE9A, MAP3K21, FCER1A, PCDH15, BTRC, DAB1, ACTR3, NAV3, HLA-DOA, LMF2, CYRIA, TSNARE1, IFT140, CLSTN2, FAM133A, WDR7,
ZNF879, PBX1, KCNJ16, AP3B2, SHROOM4, EOLA1, MYO18B, VAV3, AOX2P, COL28A1, E2F7, AP3B1, GADD45A, SREBF2, KCNQ5, ATRNL1, PDE6C, EPDR1, GLIS1, TYMSOS, CNTN5, YIPF5, TANK, ARSB, MYOM1,
FAM124B, ABCA11P, FRMPD4, MATR3, LINGO2, COL6A3, TSHZ2, EGFEM1P, DDX18, MTMR6, AMBRA1, ZNF804B, PDCD1LG2, GRIA4, ORC4, ARB2A, KLHL3, BEX4, NAA16, LOC100131347, ATP10B, PTCD3, DIAPH2, KCNC4, SOX5,
CNTNAP4, COL19A1, CYFIP1, KCNJ6, TMEM132D, SLC7A11, SCUBE2, BICRA, EPHA4, HUS1B, TYMS, CYTH4, PRKCA, PALM2AKAP2, MYOM3, PRKAR2B, SAFB, SURF6, PTCHD1-AS, LOC100128554, RAP1GAP2, GRB10, CD9, ENAH, FFAR4,
KCNMB3, HELQ, CHRM2, FMR1NB, KDM4A, SGMS1, NDUFB11, PRDM16, NCKAP5, ITGB3, KCNAB1, FHOD3, KIAA1958, GDPD5, GPR75-ASB3, ANO1, ILDR1, GPC4, DNAAF4, TVP23C, SLC22A3, KCNK13, GSDMD, ABCC11, VOPP1,
ATP2C2, POLA1, CPAP, UNC5C, SULT1E1, CCDC86, NLGN1, CAPN13, NPLOC4, CLIP4, TLE2, CD1A, EXOC2, PDE10A, SLC15A1, FGD5, ZC3H12C, C7orf57, MLLT3, CPE, NCOA3, PPP6R1, HJURP, TNRC6B, UCHL5,
CDC42BPA, ITGA4, LPAL2, SLC8A3, OSBPL10, NKAIN3, DYTN, ADAMTS12, KSR2, ZBED11, EFR3B, VAV2, GPCPD1, OVCH1, MAP3K8, ARHGEF10, PHLDB2, TMTC2, AHI1-DT, OR11H6, C14orf132, DSCAML1, HS6ST2, TMEM92, POLR1A,
BPIFB4, FBXO15, KAT2B, ARHGAP33, MXRA5, DNAI7, TRIP12, GRIA3, GALM, TOX, BIRC6, PTPN2, JKAMP, POU2F3, B4GALT6, CEP112, MEP1B, KLF12, CNST, LPP, CGNL1, SLC66A2, SCHIP1, GREB1L, EDA,
PPM1H, RPIA, CLMB, MAP3K15, KDM4C, CHN1

Gene set: synucleinopathy
A neurodegenerative disease that is characterized by the abnormal accumulation of aggregates of alpha-synuclein protein in neurons, nerve fibres or glial cells. (Human Disease Ontology, DOID_0050890)
Link: http://jjwanglab.org/gwasdb/gwasdb2/gwasdb2/go_trait/DOID:0050890
